# LBX1 (ladybird homeobox 1)

Organism: Homo sapiens
Source: ChEA3 tissue library, muscle
Content: genes co-expressed with the factor in samples of this tissue

Co-expressed genes (300):
SCN1B, COX6A2, CACNG6, PPP1R1A, FXYD1, TRIM7, ADSS1, LRRC20, CNKSR1, ASB10, GAMT, TMEM143, ARX, DYRK1B, KLHL38, ZNF784, SEMA6C, LRRC14B, KCNA7, STAC3, MACROD1, FOXO4, TMOD4, TBX1, PROB1,
CTDNEP1, FHOD1, DUSP26, SYPL2, CACNG1, PLPP7, PPM1J, DVL1, CMBL, PHKG1, TMEM52, IMPA2, DMTN, CBX7, CHRNA10, NEURL1, UBAC1, ASB16, HOXC10, KCNJ12, FAM50B, MYOZ3, FHL3, SH2B2, RPL3L,
TMEM38A, MYLK2, RTN2, PGAM2, LDHD, EEF1A2, MAOB, ANKRD23, HADH, COQ9, ST3GAL3, CRAT, ACADS, KBTBD13, NDRG2, DUSP29, GOT2, ZNRF1, IPO13, NKAIN1, DEXI, TCEA3, TCF15, FBP2, DBNDD2,
RGMA, ASB12, CDNF, STBD1, FAM220A, UBE2D4, DCUN1D2, SLC37A4, HOXC9, RXRA, D2HGDH, ACHE, ECH1, SLC24A3, RPUSD4, MAP2K7, MAF1, SHISA4, DENND4B, TADA2B, ART1, MEF2D, HOXA10, SGCA, PEBP4,
GPIHBP1, NOL3, KCNS3, CAMK2B, SAMM50, TNNC2, CLYBL, ANK1, UCKL1, TRIM54, S100A1, LMO1, PLA2G4F, RASA4, HJV, ILRUN, DNAJB6, HIF1AN, C22orf39, CACNB1, MDH2, ALDH5A1, SLC29A2, PDK2, RNF157,
MAPK12, PHYH, NMNAT3, TCAP, FITM1, COQ8A, GPT, KCNT1, DYNLL2, AAMDC, MYADML2, PYGM, PGM1, ENSA, TEF, PABPC4, PFKFB1, CA4, SBK1, MAMSTR, WDTC1, CHCHD10, ATP5F1D, PERM1, CIROZ,
PTP4A3, AKTIP, JPH1, PLAAT1, RSAD1, RASA4B, C19orf47, WDR62, USP2, DHPS, VPS4A, ACADVL, PGPEP1L, CAMK2A, CARNS1, COQ10A, RILP, CLCN1, KCNJ11, ATP2B2, PDE4A, CLIC5, PIP4K2B, P2RY2, RORC,
BTBD6, SRRD, SYNPO, SLC38A3, MYOZ1, CCDC69, CBFA2T3, SEMA4D, ASB15, SNX20, TNNI2, RNF123, IDH2, CARM1, KANK3, DNASE1L1, STIM1, ZNF76, ARAF, EN1, SMDT1, CD38, SMTNL1, QDPR, PPP3CB,
PEX5, CNNM4, ZNF853, TSPAN7, ENDOG, SCN4B, MRPS24, OSBPL1A, ADHFE1, AKAP1, NFATC1, TECR, C15orf61, MRPL38, MAPT, PLCD4, TRIP10, DUSP13B, FBXW4, ORAI1, CFAP46, RNF10, NLRX1, GYS1, LINGO4,
NDUFB10, ARHGEF15, MBP, GMPR, EIF4E3, SIRT3, STK25, FASTK, TBC1D17, USF2, ZNF865, DUSP28, SMTNL2, TMEM233, PACSIN3, CIMIP2B, ATP2A1, NRDC, TM6SF1, LSMEM1, PARVB, SATB1, AGMAT, SLC25A11, TLE2,
PANK4, SGCG, ASB8, GPD1, CUTC, GPT2, DHRS7C, PRSS56, KIF1C, ENO3, ATG4D, CLEC14A, MN1, FYCO1, CCDC28B, PTGES3L, TMEM201, CLUH, IL17D, TFEB, TOB1, ST6GALNAC2, BHLHE41, HHATL, CPTP,
GIMAP7, FAM78B, GIMAP1, POU6F1, SMCO1, ESRRA, VWA7, UPK3A, MVB12B, UBE2QL1, OGDH, MID1IP1, MAP3K10, TMEM11, MAP6D1, RP11-64B16.2, COQ7, ANKRD40, CACNA2D3, KEAP1, ALDH1L1, CIMAP1D, COBL, BAG1, CKM
